spinocerebellar ataxia 15
Mus musculus, Alliance of Genome Resources disease annotations

An autosomal dominant cerebellar ataxia that is characterized by progressive ataxia, nystagmus, dysarthria and dysphagia, has material basis in mutation in the ITPR1 gene.

Identifier: DOID:0050965
Synonyms: SCA15; SCA16; spinocerebellar ataxia 16; spinocerebellar ataxia type 15; spinocerebellar ataxia type 15/16; spinocerebellar ataxia type 16
Parent terms: is a autosomal dominant cerebellar ataxia
Evidence codes: IEA electronic annotation

Associated genes (1):
- Itpr1 (inositol 1,4,5-trisphosphate receptor 1): implicated via orthology, IEA based on ITPR1 (Hsa)
